ZNF621 (zinc finger protein 621)
Homo sapiens, ChEA3 tissue library, hematopoietic

Content: genes co-expressed with the factor in samples of this tissue

Co-expressed genes (300):
RP11-401E14.3, RP11-568J23.7, HNRNPCP1, ZNF497, ASPA, CFAP58, UBE2Q2P8, SHOC2, SDAD1P4, RP11-282M16.1, IAPP, RP11-267M23.5, IZUMO2, CTA-246H3.8, RP11-158I9.1, RP11-585F1.8, GON4L, AC010132.11, LILRA2, RP11-464I4.1, HSD17B1, NUP58, AC006499.2, RP11-583F2.1, DUX4L26,
SMAGP, BCAS4, SLC15A1, GEMIN6, RP11-343C2.7, INO80C, SPTLC3, PCDHA10, MIPOL1, RP11-744O11.2, SH2D4B, SCD5, NPHP3, PAX1, CMTM8, CCL16, KIF6, AGGF1P10, MTRFR, NCOA4, C4BPB, A1BG, ZFR2, IGHVII-30-43, RP11-762H8.2,
PSPN, ERBB2, ZBTB8B, GPR157, ADIPOQ, RGSL1, RP11-265D19.7, RPL37P21, NMNAT1P2, GARIN3P1, TNFRSF9, C2orf92, SSTR2, DEFB136, AMTN, VPS16, KCNH6, CDKL5, WFDC6, RGL1, RP11-483E23.5, ST8SIA1, C2orf69P2, AP000445.2, TCF23,
CCDC90B, SRD5A1P1, OR7E102P, TRMT9B, CTC-394G3.1, CYP3A5, OR1AA1P, SLC6A20, TOMM20P3, PLPP2, RP13-177J6.4, PNLIPRP1, TRAPPC3L, RPL12P41, WTIP, MREGP1, TRAV7, TRIM73, SEC24C, PCDHA4, LRRTM4, KRTAP4-9, RP11-647P12.2, RP11-313I2.10, IFT22,
PLEKHA5, CA5A, FBXO48, RP11-214J9.1, RP11-369K17.2, ADAMTSL3, FLYWCH1P1, OR6C2, CATSPERG, RPS26P49, ANO3, DISP2, COLEC12, RBM22P2, TAB3, RP11-536C10.3, ZNF556, PRAMEF35P, DLG1, RP5-1063M23.3, CSGALNACT1, ECHDC2, RBMY3AP, SHF, CCDC30,
IBA57, PTH, CACNA1A, ESYT3, WIPI1, SLC35E3, RILPL1, DEFB107A, DEFB107B, CATIP, APLP1, GHR, CPLX3, FAM228B, RP11-85D18.1, AP006285.1, AP006285.2, C4orf36, C1QTNF6, AL021546.6, NKPD1, ATP10B, MYLK3, ZNF385C, OR1E1,
CYP4F8, AK9, RP11-537H15.4, MOBP, ZNF736P4Y, MIOX, MAT2B, PPP5D1P, RP11-484L7.2, RP11-529A4.10, ISLR2, FNTA, DACT3, RP11-44D5.1, AC110926.4, NRDE2, KCNJ6, C15orf40, BMPR1A, SKP1P3, RP11-193H5.7, RP11-566K19.12, OTUD7A, KIR3DX1, ZNF519,
RP11-757C15.4, FAM221A, RP11-286N22.8, FAM153B, ETFBKMT, KIF19, FGF13, GTF2IRD2, TAF1B, B3GALT1, USP17L7, AP3B2, BNIP3P28, ADGRF1, SYTL2, RP11-177B4.1, STMND1, TSPAN19, TSPAN10, DAW1, FBXO15, RBMY1F, SH2D3A, C5AR2, CSPG4P12,
MLPH, TSLIG3C, INTU, MTO1, DFFB, AC009963.3, MPLKIP, AP4S1, TLCD2, HSD17B2, UBTFL1, CPT1C, RP3-415N12.1, RP11-47I22.4, ADAMTS4, TEX9, PEX26, C3orf70, SLC14A2, RP11-267J23.4, DR1, CNDP1, CPAMD8, KCNE4, FOXL2NB,
CHST12, NUBPL, KIAA1328, RP11-746M1.8, TMEM145, RP11-291O7.1, TPTE2P2, RP11-111M22.2, NWD1, TRIM43, TMEM210, SLC51A, TMPRSS2, MCF2L2, RIMKLA, CA6, TTLL9, DENND2A, ZNF793, PDE6A, ARHGAP28, TMEM169, SLC19A4P, RIMS2, ZNF736P2Y,
CYP2B7P, MAPK8IP2, TMEM212, SAMD5, FBXW10, SLC52A1, ZNF713, C2orf81, TERB1, MAST1, ZNF326, INMT, ANKRD62, IZUMO1, RPAP2, NOS1, CYP4F11, ZNF382, RP11-411B10.5, CHST6, AC008072.1, RDH16, SZT2, DNAL1, DUOX2,
ZNF554, ADCY2, FER1L4, ADRB3, GSDMA, TMEM266, FAM227A, ZNF157, RP11-58E21.1, DRAXIN, ZNF483, SVOP, CTD-2547L16.3, TJP1, RP1L1, HMGB1P39, AC092933.4, VSTM4, LDC1P, ZNF70, MAPK13, OFD1P18Y, ADGRG2, SLC1A6, NPFFR1
